Organism: Homo sapiens
Source: ChEA3 tissue library, pancreas
Content: genes co-expressed with the factor in samples of this tissue

Co-expressed genes (300):
GPR4, ENG, TBX2, PLVAP, RAPGEF1, EXOC3L2, CDH5, C11orf96, PPP1R9B, ROBO4, GRAP, LAMC3, TIE1, NFIX, DLL4, CLEC14A, VWF, SEMA3G, PIM3, ESAM, GIT1, ZNF358, SOX17, SLC66A2, HIC1,
STK40, PPP6R1, CTDP1, RASIP1, UBXN6, NFATC1, PDZD4, PLXND1, KLF16, TNIP2, SOD3, CHST1, RAMP3, MEF2D, SH2B3, TNFSF12, USF2, ITPKB, OAF, KANK3, R3HDM4, MAP3K3, SCARF1, GPIHBP1, RFLNB,
AC005943.2, SKI, CCND3, NKX2-3, LRRC32, CCM2L, HTRA3, IRF2BP1, AFAP1L1, ELL, GLIS2, HSPA12B, TLNRD1, HMOX1, ELK3, EMD, GZMM, S1PR1, AC255361.1, GATAD2A, MGAT1, GNAI2, PLEKHM2, PKN1, MAPKAPK2,
CHST2, ACVRL1, CIZ1, MAP7D1, EXOC3L1, HLX, NFKBIE, CD34, TFEB, RAB3IL1, RHOG, SPHK1, PECAM1, RAVER1, ITPRIP, TESK1, NFIC, PLEKHO2, VWA1, SOCS3, ARHGDIA, ZBTB47, CENPB, RUSC2, DAZAP1,
CLDN5, SH3GL1, MCAM, SWAP70, CTDNEP1, GNA11, SH2D3C, LRP3, PHC2, SCARF2, FBRS, SYNPO, GSK3A, RNF166, HK1, PLPPR2, GAS2L1, FLT4, FMNL3, STAT5B, SHANK3, PPM1F, UBE2O, VPS37B, TBC1D25,
MAP3K14, CH507-9B2.1, RPLP2, APLNR, GJA4, FAM53B, CEBPB, GTF2F1, BCL6B, ABHD8, MAP2K3, RAB11B, GNA12, PGF, FBXW4, GTPBP6, SAFB, STAT5A, XAB2, EPAS1, CSK, DDX54, MMRN2, PCDH12, PLEKHF1,
AXIN1, PTP4A3, EFCC1, TMEM204, BMX, PIP5K1C, RAB31, GNB2, ZCCHC24, CD93, KIF26A, CSNK1G2, INTS15, SETD1A, CSF2RB, ZNF598, SGTA, ZNF787, SPARCL1, FBXL16, ACKR1, NR1H2, RNF216, MBD3, GJA5,
SFRP4, RBM38, AL513122.1, SPSB1, EEIG1, ELK1, BAHD1, RNH1, CYTH1, NFKBIB, KCNAB2, VGF, NOP53, MT-ND1, WASF2, SPON2, COL6A2, TBC1D9B, TMEM158, ZNF213, RASA3, UBTF, INS, SLC25A22, IKBKG,
OLFML2B, RASD2, SYDE1, MAP3K10, SNAPC2, GATA2, BORCS6, NELFB, SRF, U2AF2, TSC22D4, SLC12A7, HLA-E, ZNF467, CBFA2T3, ARHGAP31, FAM43A, ZNF777, PLPP7, ZYX, PCBP1, SART1, RPL28, KCMF1, UNC5B,
CAMTA2, ARL8A, CYS1, PDGFRB, HMG20B, RFTN1, GIPC3, WBP2, MTSS2, MCTP1, NOS3, TRIM47, C7, EEF1D, ATOH8, PPP1R16B, KLF2, PALD1, MYO9B, PMP22, ARID5A, SAMD4B, ARHGEF15, HNRNPM, CRTC2,
CYB5R3, TWIST2, LEMD2, RAD23A, ZDHHC1, PRR14, CHMP4B, DGKZ, TBCD, CIC, PDAP1, FKBP8, CALCRL, STRN4, KEAP1, CYGB, CAVIN1, ADRA2C, UBAC1, FBXL14, FOXF1, MSC, PDGFB, TCF4, CXCR5,
FNBP1, BCL7B, AGAP2, SP2, USP20, REXO1, PIAS4, STK11, TLN1, COLEC11, SNX9, PPP1R12C, EPB41L2, NPR1, RP11-50D9.1, EOMES, UBALD2, MSRB3, ABI3, GRB2, PIK3CD, EVA1B, SSC5D, COL6A1, C1QTNF5

Transcription factor: SOX18 (SRY-box transcription factor 18)
